Cell type: B cell, Liver
Species: Homo sapiens
Database: CellMarker 2.0
Cell Ontology: CL:0000236
Papers: The clinical diversity and role of chemotherapy in lymphoproliferative disorder in liver transplant recipients. Journal of hepatology 1998 (PMID 9453427) | Localization of T and B lymphocytes in histologically normal adult human donor liver. Hepato-gastroenterology 2003 (PMID 14571725) | [Intravascular large B-cell lymphoma: report of two autopsy cases with literature review]. Zhonghua bing li xue za zhi = Chinese journal of pathology 2008 (PMID 19031716) | Intragraft immunological events associated with EBV DNAemia in liver transplant patients. APMIS : acta pathologica, microbiologica, et immunologica Scandinavica 2010 (PMID 20955462) | Alkylglycerols modulate the proliferation and differentiation of non-specific agonist and specific antigen-stimulated splenic lymphocytes. PloS one 2014 (PMID 24763671) | Sulforaphane promotes immune responses in a WEHI -3- induced leukemia mouse model through enhanced phagocytosis of macrophages and natural killer cell activities in vivo. Molecular medicine reports 2016 (PMID 27035756) | Mass cytometry reveals a distinct immunoprofile of operational tolerance in pediatric liver transplantation. Pediatric transplantation 2016 (PMID 27781378) | Isolation, Cryopreservation, and Immunophenotyping of Human Peripheral Blood Mononuclear Cells. Current protocols in toxicology 2017 (PMID 29117436)
Tissue: Liver
Condition: normal

Marker genes (13):
- CD80 (CD80 molecule): experiment (PMID 24763671)
- HMGB2 (high mobility group box 2): experiment (PMID 33268509)
- CD19 (CD19 molecule): experiment (PMID 27035756, 27781378, 29117436, 34335581)
- CD79B (CD79b molecule): experiment (PMID 33268509)
- CD45RO: experiment (PMID 9453427)
- MS4A127: experiment (PMID 34103479)
- RALY (RALY heterogeneous nuclear ribonucleoprotein): experiment (PMID 33268509)
- CD86 (CD86 molecule): experiment (PMID 24763671)
- MZB1 (marginal zone B and B1 cell specific protein): experiment (PMID 35361683)
- CD79A (CD79a molecule): experiment (PMID 33268509, 35361683)
- TCL1A (TCL1 family AKT coactivator A): experiment (PMID 34986867)
- MS4A1 (membrane spanning 4-domains A1): reported as CD20; experiment (PMID 14571725, 19031716, 20955462, 27781378, 35432320)
- HMGB1 (high mobility group box 1): experiment (PMID 33268509)
